Organism: Mus musculus
Source: miEAA, miRWalk Pathways mature

microRNAs (16):
- mmu-miR-122-5p
- mmu-miR-149-5p
- mmu-miR-15a-5p
- mmu-miR-181a-5p
- mmu-miR-181b-5p
- mmu-miR-19b-3p
- mmu-miR-24-3p
- mmu-miR-26a-5p
- mmu-miR-301b-3p
- mmu-miR-30e-5p
- mmu-miR-324-3p
- mmu-miR-34b-5p
- mmu-miR-362-5p
- mmu-miR-541-5p
- mmu-miR-758-3p
- mmu-miR-9-5p

microRNA set: mmu00010 Glycolysis Gluconeogenesis
